Organism: Mus musculus
Source: miEAA, GO Annotations indirect mature

microRNAs (52):
- mmu-miR-3072-3p
- mmu-miR-1199-5p
- mmu-miR-708-5p
- mmu-miR-28a-5p
- mmu-miR-425-5p
- mmu-miR-466d-5p
- mmu-miR-9-5p
- mmu-miR-466l-3p
- mmu-miR-466n-5p
- mmu-miR-15a-5p
- mmu-miR-184-3p
- mmu-miR-339-5p
- mmu-miR-665-3p
- mmu-miR-3093-5p
- mmu-miR-466m-5p
- mmu-miR-326-3p
- mmu-miR-3073a-5p
- mmu-miR-146a-3p
- mmu-miR-466k
- mmu-miR-7b-5p
- mmu-miR-155-5p
- mmu-miR-24-3p
- mmu-miR-706
- mmu-miR-466i-5p
- mmu-miR-1955-3p
- mmu-miR-125b-5p
- mmu-miR-207
- mmu-miR-5110
- mmu-miR-17-5p
- mmu-miR-296-5p
- mmu-miR-466j
- mmu-miR-181a-5p
- mmu-miR-10b-5p
- mmu-miR-466l-5p
- mmu-miR-343
- mmu-miR-1949
- mmu-miR-10a-5p
- mmu-miR-324-5p
- mmu-miR-466h-5p
- mmu-miR-1843a-5p
- mmu-miR-1903
- mmu-miR-5101
- mmu-miR-16-5p
- mmu-miR-122-5p
- mmu-miR-692
- mmu-miR-883b-3p
- mmu-miR-331-3p
- mmu-miR-669m-5p
- mmu-miR-758-3p
- mmu-miR-450b-3p
- mmu-miR-883a-3p
- mmu-miR-190a-5p

microRNA set: mammary gland epithelial cell differentiation (GO:0060644)
